positive regulation of toll-like receptor 4 signaling pathway
Xenopus tropicalis, Gene Ontology annotations

Any process that activates or increases the frequency, rate, or extent of toll-like receptor 4 signaling pathway.

Identifier: GO:0034145
Synonyms: positive regulation of TLR4 signaling pathway; positive regulation of toll-like receptor 4 signalling pathway
Parent terms: is a regulation of toll-like receptor 4 signaling pathway; is a positive regulation of pattern recognition receptor signaling pathway
Regulates: positively regulates toll-like receptor 4 signaling pathway
Aspect: biological process
Evidence codes: IBA biological aspect of ancestor

Genes annotated directly (1):
- wdfy1 (WD repeat and FYVE domain containing 1): involved in, IBA
